Organism: Homo sapiens
Source: Enrichr library ENCODE TF ChIP-seq 2015
Set type: target genes near binding peaks of a transcription factor in ChIP experiments
Resource: http://genome.ucsc.edu/ENCODE/downloads.html

Genes (1259):
AAGAB, AARS2, AASDH, AATF, ABCB8, ABCF2, ABHD11, ABHD5, ABT1, ABTB2, ACAD10, ACBD7, ACOT8, ACOX1, ACOX3, ADAM17, ADAT2, ADGRE5, ADGRF4, ADPGK, AFF4, AGL, AIMP2, AKAP10, ALAD,
ALDH6A1, ALG3, ALKBH1, ALS2, AMDHD2, AMN1, ANAPC1, ANAPC15, ANAPC16, ANKHD1, ANKHD1-EIF4EBP3, ANKMY2, ANKRA2, ANKRD1, ANKRD37, ANKRD49, ANP32B, ANXA4, AOPEP, AP3M1, AP5M1, AP5S1, APEH, APEX1, APOM,
APTX, AREL1, ARID3B, ARK2N, ARL1, ARL13B, ARL16, ARL3, ARL6IP1, ARMC1, ARMC2, ARPC1A, ARPC5, ASB3, ASH2L, ASPM, ASTE1, ASXL2, ATAD5, ATF7IP, ATG101, ATG13, ATG4A, ATL2, ATP5MF,
ATP5MF-PTCD1, ATP5MK, ATP6V0B, ATR, ATRIP, AURKAIP1, B9D1, BACC1, BAG3, BBS4, BLCAP, BLOC1S3, BLZF1, BMS1P4, BORCS5, BRAP, BRCA1, BSDC1, BTAF1, BTBD10, BTD, BUB1, C11ORF48, C11orf52, C11orf58,
C12orf57, C16orf95, C18ORF21, C1GALT1C1, C1orf159, C2CD3, C2CD4A, C3orf38, C4orf33, C5orf34, C6orf120, C6orf52, C9orf78, CAPN10, CARS1, CAT, CBLL1, CBX3, CCDC121, CCDC150, CCDC25, CCDC28A, CCDC34, CCDC39, CCDC7,
CCDC77, CCDC86, CCNE2, CCNK, CCP110, CCT4, CCT5, CDC123, CDC25A, CDC25C, CDC6, CDCA2, CDCA8, CDK11A, CDK12, CDK2, CDK7, CDKN3, CDR2, CEBPZ, CENPA, CENPE, CENPF, CENPL, CENPO,
CENPQ, CEP192, CEP290, CETN2, CFAP144, CFAP210, CFAP43, CFAP57, CFAP69, CGGBP1, CHAC1, CHCHD3, CHCHD7, CHD2, CHD9, CHRAC1, CHTF8, CIAO1, CIAO3, CILK1, CIRSR, CIT, CKAP2L, CKS1B, CLCN7,
CLEC16A, CLHC1, CLIC4, CLN6, CLTC, CMC1, CMSS1, CNBP, CNPY4, COA4, COA6, COBLL1, COG8, COIL, COMMD1, COMMD4, COMMD9, COPB2, COPS4, COPS9, COPZ1, COQ10B, COX10, COX20, COX8A,
CPAP, CPSF7, CSNK1A1, CSNK1G1, CSTF1, CTDSPL2, CTNNB1, CYB561A3, CYB5D1, DAZAP2, DCAF10, DCAF11, DCAF16, DCAKD, DCLRE1C, DCUN1D5, DDX18, DDX19A, DDX20, DDX21, DDX31, DDX41, DDX46, DDX50, DDX51,
DDX54, DDX59, DEF8, DELE1, DENR, DEPDC1, DEPDC1B, DHDDS, DHODH, DHTKD1, DHX37, DHX38, DIAPH3, DIMT1, DLGAP5, DMAC2L, DMXL2, DNAAF11, DNAJB1, DNAJC10, DNAJC16, DNAJC25, DNAJC25-GNG10, DNAJC9, DPH2,
DPH3, DPH7, DPM1, DPY19L4, DRAM2, DRAP1, DRC4, DSCC1, DSTN, DTL, DTWD1, DTYMK, DUS4L, DUSP23, DYNC2I1, DYNLRB2, DZANK1, DZIP3, E2F6, E2F7, E2F8, EDC3, EDEM3, EDRF1, EEF1A1,
EEF1AKMT2, EEF1B2, EEF1G, EFCAB6, EFL1, EIF2B1, EIF2B5, EIF3D, EIF3E, EIF3I, EIF4G2, EIPR1, ELAC2, ELOVL1, EMC1, EMC7, EMG1, EMSY, ENOX2, ENTPD7, ERCC6L, ERCC6L2, ERG28, ERLEC1, ERLIN1,
ERP29, ERP44, ESCO2, ESPL1, ESRP1, ETF1, EXO1, EXOC5, EXOSC1, EXOSC6, EXOSC9, FAAP24, FAF1, FAM151B, FAM174A, FAM24B, FAM24B-CUZD1, FAM3C, FAN1, FANCD2, FARSA, FARSB, FASTKD2, FBF1, FBL,
FBXL17, FBXL5, FBXO36, FBXO48, FBXW9, FCF1, FCHO2, FDXR, FEN1, FGFR1OP2, FIBP, FKBP1A, FKBP1A-SDCBP2, FLAD1, FLJ37035, FMC1, FOSL1, FRG1, G6PC3, GAK, GAN, GAPDH, GAR1, GATAD2A, GATD3,
GCAT, GCC1, GCC2, GCDH, GDAP2, GDI2, GEMIN2, GEN1, GET4, GFM1, GFM2, GFOD2, GGCX, GINS1, GLA, GLMN, GLOD4, GLRX3, GLT8D1, GLYR1, GNAI3, GNL3, GNS, GOLGA1, GOLGA2,
GOLIM4, GOLT1B, GOSR2, GOT1, GPAA1, GPAM, GPATCH4, GRPEL2, GRWD1, GSTCD, GSTO2, GSTZ1, GTF2A1, GTF2H1, GTF2H3, GTF3C4, GTF3C5, GTF3C6, GTPBP4, GTSE1, GTSE1-DT, H2AZ2, H3C3, H3C7, HACL1,
HADHA, HADHB, HARBI1, HARS1, HARS2, HASPIN, HAUS6, HBP1, HCFC2, HEATR1, HEATR5B, HEBP2, HELLS, HELQ, HERPUD2, HEXA, HEXA-AS1, HEXB, HGS, HIGD2A, HIGD2B, HILPDA, HJURP, HNRNPA1L2, HNRNPH1,
HNRNPH2, HNRNPH3, HNRNPR, HPF1, HROB, HSD17B10, HSP90AB1, HSP90B1, HSPA5, HSPB8, HSPE1, HSPE1-MOB4, HYKK, IARS1, IBTK, IDE, IER5L, IFT22, IFT38, IFT56, IK, IKBIP, ILF2, ILK, INTS12,
INTS13, INTS14, INTS5, INTS7, IQCH, IQGAP3, IREB2, ISOC1, JMY, KCNJ13, KCNK5, KCTD5, KDM5A, KIAA0825, KIAA1143, KIF11, KIF14, KIF15, KIF18B, KIF20A, KIF24, KIF2C, KIF4A, KIF9, KLHL18,
KMT5A, KNL1, KPNA4, KRIT1, KYAT1, L2HGDH, L3HYPDH, LAP3, LARS1, LENG1, LIAS, LIG1, LIN54, LIN7C, LIX1L, LLPH, LNP1, LNPEP, LNX1, LOC100128398, LOC100128822, LOC100129961, LOC100130987, LOC100133991, LOC100271836,
LOC100272217, LOC100288846, LOC100499227, LOC100505648, LOC100505826, LOC100506190, LOC100507217, LOC100507373, LOC100507462, LOC100507501, LOC100507564, LOC100616668, LOC150776, LOC152217, LOC155060, LOC254128, LOC256880, LOC285540, LOC338799, LOC340544, LOC387723, LOC399815, LOC440600, LOC645431, LOC728323,
LOC728558, LOC728613, LOC729156, LOC729852, LOH12CR2, LONP2, LRCH3, LRPPRC, LRR1, LRRC1, LRRC47, LRRC49, LRRC8A, LTV1, LYAR, LYRM2, M6PR, MAD2L1, MAD2L1BP, MAGOH, MAGOHB, MAK16, MALSU1, MAN2C1, MAP2K5,
MAP3K7, MAP7, MARCHF6, MARCHF7, MATCAP2, MAU2, MBTPS1, MCCC2, MCEE, MCM10, MCM3, MCM8, MCTS2, MDH1B, MDH2, MDN1, MED11, MED18, MED19, MED23, MED30, MED4, MELK, METAP1D, METTL18,
METTL26, METTL2A, METTL4, MFAP1, MID1IP1, MIMS1, MIR1538, MIR3189, MIR324, MIR3652, MIR4453, MIR4453HG, MIR4530, MIR4754, MIR611, MIS18A, MITD1, MKI67, MKRN2, MLYCD, MMUT, MNS1, MOB1A, MON1B, MON2,
MORN1, MPHOSPH10, MPHOSPH8, MPV17, MRE11, MRFAP1, MRM3, MRNIP, MRPL10, MRPL17, MRPL24, MRPL3, MRPL30, MRPL33, MRPL43, MRPL44, MRPL46, MRPL47, MRPL58, MRPS10, MRPS11, MRPS23, MRPS27, MRPS35, MRPS7,
MRTO4, MTF2, MTFR1L, MTFR2, MTIF3, MTRF1L, MTRFR, MUS81, MXD1, MYBBP1A, MYBL1, MYCBP, MYL12B, MYOF, NAA38, NAPA, NARS1, NARS2, NCAPG, NCAPG2, NCBP1, NCBP2, NCBP3, NCOR1, NCSTN,
NDC80, NDRG1, NDUFA13, NDUFA2, NDUFAF1, NDUFAF4, NDUFAF5, NDUFAF6, NDUFAF7, NDUFB5, NDUFV3, NECAP1, NEIL3, NEK11, NEK2, NET1, NEUROD4, NFAT5, NFKB2, NGRN, NHLRC3, NICOL1, NIF3L1, NIP7, NIPAL1,
NIPAL3, NKIRAS2, NLE1, NME7, NOC3L, NOC4L, NOD1, NOL11, NOL6, NOL7, NOL8, NOP14, NOP2, NOP56, NOP58, NOPCHAP1, NPHP4, NRDC, NSA2, NSDHL, NSMCE2, NSUN3, NSUN6, NTAN1, NUBPL,
NUDCD1, NUDT16, NUF2, NUP107, NUP133, NUSAP1, NVL, NXT1, OAS3, OGFOD2, OIP5, OLA1, ORC1, ORC3, ORMDL1, OSCP1, OSER1, OSGEP, OTULIN, P2RY2, PAAF1, PABIR2, PABPC4, PACRGL, PAK4,
PALS1, PAN2, PANK3, PAPOLA, PARP16, PARPBP, PASK, PATJ, PAXBP1, PAXX, PBK, PCIF1, PCM1, PCNA-AS1, PCYT1A, PDCD11, PDCD2L, PDE12, PDSS1, PDZD11, PERP, PEX11A, PEX12, PEX16, PEX19,
PEX26, PEX39, PFAS, PFN1, PGAM5, PGD, PHB1, PHB2, PHF14, PHOSPHO2, PHOSPHO2-KLHL23, PHTF2, PIAS1, PIBF1, PIGK, PIGT, PIK3C2G, PIK3R3, PLEKHM3, PLGRKT, PLOD3, PLS1, PMAIP1, PMM2, PNO1,
POLA2, POLD2, POLE, POLE4, POLG, POLG2, POLQ, POLR2A, POLR2B, POLR2K, POLR2M, POMT2, POP4, POR, PPCS, PPHLN1, PPIB, PPIH, PPIL4, PPP1CB, PPP1R8, PPP2R3C, PPP6C, PPWD1, PRAF2,
PRKAB1, PRMT2, PRMT7, PRPF18, PRPF19, PRR13, PRR14L, PRR15L, PSMA5, PSMA6, PSMC3, PSMC6, PSMD10, PSMD2, PSMD4, PSMD9, PSME3, PSRC1, PTCD2, PTGES3, PTRH1, PTRHD1, PWP1, PYCR2, PYCR3,
PYGO2, QPCTL, QTRT2, RAB33B, RAB5A, RABEP2, RABGEF1, RABGGTB, RACGAP1, RAD51, RAD51AP1, RAD54B, RAD9A, RALY, RANBP10, RANBP2, RARS1, RARS2, RASA1, RB1, RBBP6, RBM19, RBM27, RBM28, RBM33,
RBM4B, RCHY1, RECQL, REL, RFC5, RFESD, RFX5, RHBDD1, RHEBL1, RHOV, RIOK1, RMI2, RNASEH1, RNASEH1-DT, RNF121, RNF181, RNF25, RNMT, RNPS1, RNU12, RPAP2, RPE, RPGR, RPL13, RPL14,
RPL18, RPL22, RPL27, RPL29, RPL3, RPL34, RPL35A, RPP38-DT, RPS11, RPS12, RPS14, RPS16, RPS19, RPS23, RPS27, RPS3A, RPS6, RPS8, RPTOR, RPUSD4, RRM2, RRM2B, RRP8, RSL1D1, RSPH1,
RSRC2, RSU1, RTKN2, RUSF1, S100A13, SAAL1, SACK1D, SAFB, SAFB2, SAMD8, SAR1A, SART1, SASS6, SAXO2, SCFD2, SCLT1, SCRIB, SCRN3, SDAD1, SDF2, SEC14L1, SEC23A, SEC23B, SEC24A, SEC31A,
SECISBP2, SECISBP2L, SELENOK, SEM1, SEMA4B, SEMA6A, SEPSECS, SEPTIN7, SERP1, SETD6, SETX, SF1, SF3A1, SF3A3, SF3B2, SF3B3, SFPQ, SFT2D3, SFXN2, SGF29, SGMS2, SGO1, SGO2, SHCBP1, SHQ1,
SIRAL1, SIVA1, SKA1, SKA3, SKIC8, SLC12A9, SLC15A4, SLC25A19, SLC25A3, SLC29A2, SLC30A6, SLC33A2, SLC35A4, SLC39A1, SLC5A6, SLC60A2, SLC66A3, SLC7A11, SLC7A6OS, SLIRP, SLU7, SMC2, SMC6, SMG9, SMURF2,
SNAPC3, SNAPC5, SNHG1, SNHG20, SNHG32, SNIP1, SNRNP200, SNRNP40, SNRPF, SNX17, SOCS4, SP2, SPATA17, SPC24, SPC25, SPCS2, SPEF1, SPEF2, SPG7, SPOUT1, SPRTN, SPRYD3, SPTSSB, SPTY2D1, SRFBP1,
SRI, SRP72, SRRM3, SSBP1, SSBP2, STAG3L4, STAM2, STAT1, STAT2, STIL, STK11IP, STK36, STK4, STMN3, STOML1, STPG2, STX10, STXBP5L, STYXL1, SUCLG1, SUDS3, SUGT1, SUGT1P3, SUMF1, SUPT5H,
SUPT6H, SURF2, SUV39H2, SVOP, SYCE2, SYVN1, TACC3, TAF12, TAF13, TAF1A, TAF3, TAF4B, TAOK3, TAPBPL, TARS1, TARS2, TASP1, TBC1D2, TBC1D22A, TBCCD1, TBCD, TBL1X, TCF25, TCP11L2, TDG,
TECPR1, TEN1, TEN1-CDK3, TENT2, TERF1, TERF2, TFF1, TFIP11, TGFA, TGS1, THADA, THAP2, THAP6, THAP7-AS1, THAP8, THOC5, TIMM10, TIMM9, TIMMDC1, TINF2, TMCO1, TMED10, TMED2, TMED9, TMEM120A,
TMEM120B, TMEM126A, TMEM129, TMEM147, TMEM150A, TMEM165, TMEM167A, TMEM167B, TMEM175, TMEM222, TMEM230, TMEM234, TMEM258, TMEM267, TMEM39A, TMEM39B, TMEM67, TMEM70, TMPRSS11F, TMPRSS13, TNFRSF10A, TNFRSF10A-DT, TNFRSF21, TOB2, TOP2A,
TOP3B, TOR1A, TPR, TPT1, TRAFD1, TRAIP, TRAPPC4, TRIM35, TRIM41, TRIM56, TRIP11, TRIP4, TRIR, TRMT1, TRMT10C, TRMT44, TRMT6, TRMT61A, TSC1, TSEN2, TSN, TTC21B, TTC27, TTC4, TTC41P,
TTC8, TTF1, TTK, TTLL5, TUBA1C, TUBGCP5, TWNK, TXLNG, TXNDC17, TYW2, UBA52, UBA6, UBA6-DT, UBAP2, UBB, UBE2A, UBE2C, UBE2T, UBFD1, UBL5, UBR1, UCHL5, UEVLD, UFL1, UHRF2,
UNC50, UQCRQ, URB1-DT, URM1, USP2, USP20, USP30, USP39, USP4, USP53, USPL1, UTP14A, UTP15, UTP25, UTP3, UTP4, VASP, VCF1, VCPIP1, VCPKMT, VDAC1, VPS11, VPS13B, VPS26C, VPS39,
VPS53, VTI1A, VWA3B, WARS1, WASHC4, WASHC5, WDHD1, WDPCP, WDR31, WDR35, WDR55, WDR5B, WDR76, WDR90, WDR93, WTAP, XPC, XRCC4, XRRA1, XTBD1, YBEY, YIF1A, ZBED11, ZBTB26, ZBTB35,
ZBTB49, ZC2HC1A, ZC3H13, ZC3H18, ZC3H3, ZCCHC4, ZCRB1, ZDHHC6, ZER1, ZFAT, ZFP3, ZFYVE1, ZFYVE16, ZFYVE26, ZHX2, ZMPSTE24, ZNF133, ZNF180, ZNF202, ZNF225, ZNF227, ZNF23, ZNF273, ZNF277, ZNF282,
ZNF292, ZNF324B, ZNF331, ZNF335, ZNF34, ZNF354B, ZNF397, ZNF398, ZNF408, ZNF410, ZNF425, ZNF451, ZNF48, ZNF530, ZNF544, ZNF564, ZNF622, ZNF623, ZNF669, ZNF687, ZNF695, ZNF700, ZNF726, ZNF764, ZNF785,
ZNF805, ZNF85, ZNF92, ZNHIT1, ZSCAN21, ZSCAN25, ZSCAN9, ZWILCH, ZWINT

Gene list: SIN3A MCF-7 hg19
